Gene list: HOS
Species: Homo sapiens
Database: Harmonizome dataset Sanger Dependency Map Cancer Cell Line Proteomics
Link: https://cellmodelpassports.sanger.ac.uk/passports/SIDM00806
Set type: cell line
Association: gene-cell line associations by differential expression of genes across cell lines
Measurement: protein expression by mass spectrometry

Higher abundance (100):
- EBNA1BP2 (EBNA1 binding protein 2)
- KMT2A (lysine methyltransferase 2A)
- BANF1 (barrier to autointegration nuclear assembly factor 1)
- RPS6 (ribosomal protein S6)
- RPL10A (ribosomal protein L10a)
- CCDC86 (coiled-coil domain containing 86)
- LOC442389
- PRP4K (pre-mRNA processing factor kinase PRP4K)
- RPL4 (ribosomal protein L4)
- IKBIP (IKBKB interacting protein)
- EIF5 (eukaryotic translation initiation factor 5)
- EIF2S1 (eukaryotic translation initiation factor 2 subunit alpha)
- RPL27A (ribosomal protein L27a)
- EIF2S3 (eukaryotic translation initiation factor 2 subunit gamma)
- NSUN2 (NOP2/Sun RNA methyltransferase 2)
- RPL18 (ribosomal protein L18)
- UBE4A (ubiquitination factor E4A)
- RPL8 (ribosomal protein L8)
- NEDE (nephropathy, progressive, with deafness)
- ZBTB18 (zinc finger and BTB domain containing 18)
- TRMT6 (tRNA methyltransferase 6 non-catalytic subunit)
- ROBO1 (roundabout guidance receptor 1)
- MZT1 (mitotic spindle organizing protein 1)
- PIP5K1A (phosphatidylinositol-4-phosphate 5-kinase type 1 alpha)
- RPS25 (ribosomal protein S25)
- HSPA2 (heat shock protein family A (Hsp70) member 2)
- PPP1CA (protein phosphatase 1 catalytic subunit alpha)
- CCDC59 (coiled-coil domain containing 59)
- SF3B4 (splicing factor 3b subunit 4)
- ZFR (zinc finger RNA binding protein)
- SNX27 (sorting nexin 27)
- WAC (WW domain containing adaptor with coiled-coil)
- NEURL4 (neuralized E3 ubiquitin protein ligase 4)
- ABT1 (activator of basal transcription 1)
- KPNA7 (karyopherin subunit alpha 7)
- RBM4 (RNA binding motif protein 4)
- CKAP5 (cytoskeleton associated protein 5)
- MICB (MHC class I polypeptide-related sequence B)
- WDR74 (WD repeat domain 74)
- NIFK (nucleolar protein interacting with the FHA domain of MKI67)
- EIF3J (eukaryotic translation initiation factor 3 subunit J)
- BYSL (bystin like)
- AAMP (angio associated migratory cell protein)
- RPL36AL (ribosomal protein L36a like)
- PDLIM5 (PDZ and LIM domain 5)
- CERS2 (ceramide synthase 2)
- KDM2A (lysine demethylase 2A)
- TAGLN (transgelin)
- EIF2S2 (eukaryotic translation initiation factor 2 subunit beta)
- FBXL19 (F-box and leucine rich repeat protein 19)
- RPS13 (ribosomal protein S13)
- PWP1 (PWP1 homolog, endonuclein)
- PABPC1 (poly(A) binding protein cytoplasmic 1)
- ZGPAT (zinc finger CCCH-type and G-patch domain containing)
- EEIG2 (EEIG family member 2)
- NDC80 (NDC80 kinetochore complex component)
- EML3 (EMAP like 3)
- TIAL1 (TIA1 cytotoxic granule associated RNA binding protein like 1)
- PRC1 (protein regulator of cytokinesis 1)
- PDLIM7 (PDZ and LIM domain 7)
- MYH10 (myosin heavy chain 10)
- TRIP12 (thyroid hormone receptor interactor 12)
- DDX3X (DEAD-box helicase 3 X-linked)
- RPL14 (ribosomal protein L14)
- GTPBP4 (GTP binding protein 4)
- RPS27 (ribosomal protein S27)
- HYOU1 (hypoxia up-regulated 1)
- SKP2 (S-phase kinase associated protein 2)
- RAE1 (ribonucleic acid export 1)
- RPL34 (ribosomal protein L34)
- VGF (VGF nerve growth factor inducible)
- DEK (DEK proto-oncogene)
- FXR2 (FMR1 autosomal homolog 2)
- RPAP2 (RNA polymerase II associated protein 2)
- ELAC2 (elaC ribonuclease Z 2)
- RPL13 (ribosomal protein L13)
- ANLN (anillin, actin binding protein)
- NUCLEOLIN (nucleolin multifunctional protein)
- YBX1 (Y-box binding protein 1)
- TDRKH (tudor and KH domain containing)
- ACTN1 (actinin alpha 1)
- ASPA (aspartoacylase)
- SART1 (spliceosome associated factor 1, recruiter of U4/U6.U5 tri-snRNP)
- PRPF3 (pre-mRNA processing factor 3)
- LARP4 (La ribonucleoprotein 4)
- VAMP2 (vesicle associated membrane protein 2)
- MTNAP1 (mitochondrial nucleoid associated protein 1)
- RRP1 (ribosomal RNA processing 1)
- SLAIN2 (SLAIN family member 2)
- UBAP2L (ubiquitin associated protein 2 like)
- CALCOCO1 (calcium binding and coiled-coil domain 1)
- NUP153 (nucleoporin 153)
- DDX24 (DEAD-box helicase 24)
- SRP19 (signal recognition particle 19)
- MORF4L1 (mortality factor 4 like 1)
- PABPC1L (poly(A) binding protein cytoplasmic 1 like)
- DDX56 (DEAD-box helicase 56)
- SCFD2 (sec1 family domain containing 2)
- BTN3A3 (butyrophilin subfamily 3 member A3)
- MYBBP1A (MYB binding protein 1a)

Lower abundance (97):
ARMC8, NDUFA1, ADIRF, SCAMP3, OXTR, MT-ATP8, TOM1L2, HSPA1L, HMGCL, PKLR, PTX3, RFXAP, GPT2, RAB29, TM9SF4, FSD1L, VANGL1, PYCARD, NFIB, MDP1, NQO1, MTMR9, ELMO1, ACADSB, SORL1,
FAM76B, QDPR, MCTP1, BRD3, DNM1P26, GLS2, HMGN3, SGTB, VMA22, CARS2, ETFB, STIM1, DERA, REEP3, EAF1, BRD9, PCBD2, AGPAT1, PLBD1, PRTFDC1, TRIQK, PLEKHA7, GDAP1, MMRN1, TGM2,
IPO11, STXBP3, LIG3, CAPN1, SMG5, XPR1, JPH1, TBC1D10A, SSBP1, POMK, PPOX, DHRS4, SHPK, NAA38, LOC102723899, ST14, HEMGN, SFT2D2, PEX6, TAX1BP1, TFDP1, LARP1B, KIAA0319L, SLC38A2, RUFY2,
FGFRL1, SEL1L, AAMDC, ADAR, AGO4, NAT14, ANAPC5, NPR2, COMTD1, GLYCTK, CCP110, DPPA2, APLP2, URM1, ACAP1, SPINT1, ENTPD1, STX4, FAM20B, CRTC1, GALT, TOR4A
